# PMC3973337-supp Gkt1387 nar-02202-a-2013-File010.pdf-6-ZNF217 ZNF217

Organism: Homo sapiens
Source: Enrichr library Rummagene transcription factors
Set type: gene sets mined from supplementary tables of open-access papers
Resource: https://rummagene.com/

Genes (24):
MEF2A, CCNL1, TRERF1, U2SURP, RNF149, DOCK10, MTMR14, CRTC1, DCUN1D2, ATG4C, SEC16A, HPRT1, CDKN2AIP, GBE1, CHD1, PPP2R5C, PPP2R2D, SAAL1, UTP4, TIAL1, LRP8, OGT, UBR2, FAM107B

Study: PMC3973337
